Organism: Homo sapiens
Source: Harmonizome dataset CTD Gene-Disease Associations
Set type: disease
Association: gene-disease associations by manual literature curation
Measurement: association by literature curation

Genes (7):
COL9A2, COL9A3, COL11A1, MMP9, ASPN, CILP, THBS2

Set: Intervertebral disc disease
disease cluster belonging to disease group aging (Genetic Association Database)
Link: http://ctdbase.org/detail.go?type=disease&acc=MESH:C535531
